Organism: Homo sapiens
Source: miEAA, miRWalk GO mature

microRNAs (63):
hsa-let-7c-5p hsa-let-7e-5p hsa-miR-1-3p hsa-miR-101-3p hsa-miR-103a-3p hsa-miR-10b-5p hsa-miR-124-3p hsa-miR-129-5p hsa-miR-133a-3p hsa-miR-133b hsa-miR-138-5p hsa-miR-144-3p hsa-miR-148b-3p hsa-miR-148b-5p hsa-miR-151a-3p hsa-miR-153-3p hsa-miR-15a-5p hsa-miR-16-5p hsa-miR-17-5p hsa-miR-181a-5p hsa-miR-181b-5p hsa-miR-182-5p hsa-miR-186-5p hsa-miR-193a-3p hsa-miR-193b-3p
hsa-miR-199a-5p hsa-miR-200c-3p hsa-miR-203a-3p hsa-miR-204-5p hsa-miR-205-5p hsa-miR-21-5p hsa-miR-23b-3p hsa-miR-24-3p hsa-miR-26a-5p hsa-miR-26b-5p hsa-miR-27b-3p hsa-miR-29a-3p hsa-miR-29b-3p hsa-miR-29c-3p hsa-miR-30a-5p hsa-miR-30d-5p hsa-miR-320a-3p hsa-miR-326 hsa-miR-335-5p hsa-miR-33a-5p hsa-miR-34a-5p hsa-miR-34b-3p hsa-miR-34b-5p hsa-miR-34c-5p hsa-miR-3679-3p
hsa-miR-449a hsa-miR-484 hsa-miR-512-5p hsa-miR-518a-5p hsa-miR-545-3p hsa-miR-582-5p hsa-miR-615-3p hsa-miR-630 hsa-miR-661 hsa-miR-7-5p hsa-miR-876-3p hsa-miR-892b hsa-miR-9-5p

microRNA set: GO2000811 negative regulation of anoikis
